Organism: Homo sapiens
Source: DoRothEA, low-confidence levels D and E
Confidence scale: A (highest, curated) to E (lowest, predicted from motifs or co-expression)

Confidence E, positive mode of regulation (418):
IFIH1, RESF1, PHACTR1, SETDB1, CD300A, FLT3LG, DOCK4, ABCD4, BTN3A3, APOBEC3F, RPS6KA3, MPHOSPH8, MSL3, PARP8, NMI, DFFB, TOP3A, ATP11C, RASGRF1, SH3KBP1, DTWD1, TRANK1, GORAB, TAP2, STAT2,
ARGLU1, BTN3A2, POLG2, HINFP, MYO1G, OAS3, BIRC3, DMTF1, TRIM25, CD47, PYGL, SLFN11, KSR1, ZNF638, TMPO, PHYKPL, LPAR6, ZNF217, IKZF1, PTPN2, PGS1, GBP2, TGIF2, KBTBD2, SPIDR,
ADAR, BTN2A1, IRF2, DIP2A, SCAF11, CIITA, FLI1, NAPB, IFNAR1, IKBKB, EFCAB13, KLHL6, DHX58, FAM20A, MAST3, WIPF1, HHEX, SNRNP48, IFIT3, SLFN5, DDX55, HDX, GIMAP2, JAK3, STK17A,
CPNE8, PARP14, MORC3, DDX60, TRNT1, POLR3D, DTX3L, GBP3, LAT2, CTDSP2, PACC1, B2M, STK38, DRAM2, PLXNC1, PCID2, TNFRSF10B, APOBEC3D, GBP1, TRIM22, CCDC66, HLA-F, TLR5, RTP4, SECTM1,
ERAP1, AP3M2, KIAA0586, BIRC2, CASP4, GAS2L3, VPS13C, BICD1, ZSCAN30, BST2, SAMD9, TESPA1, TET2, RASA2, POU2F2, IRF9, TRAF3IP3, PHF11, MLLT6, FCRL6, CLIC2, IL7, ZNF558, TYMP, SP100,
BET1, IFI16, CGAS, LIPT1, TSHZ2, SLC43A3, STIM2, FMNL1, SPRED1, HELB, ZNF550, CEP135, CASP7, EIF2AK2, LILRB1, HIVEP3, CD48, CARINH, SLC8B1, DPYD, CLDN15, CYTH4, CD40, AGTRAP, SEL1L3,
OAS2, PML, PIK3CD, STK4, TRIM38, PSTPIP1, PRR3, PCDHGC5, HLA-E, TMEM140, DTNBP1, ZNF841, ITGA4, CLSTN3, ZNF397, TEP1, HGF, LAP3, ADCY7, RSAD2, MED28, IFI44, ALPK1, BTN3A1, HERC5,
GPSM3, NOL8, PSMB9, NIN, IL33, RNF213, MITD1, CFB, TNFSF14, STAMBPL1, SLC25A19, NLRC5, GSDMD, APAF1, HLA-DPA1, ARHGAP25, EPSTI1, RAD51D, TRIM69, HIVEP1, SLC39A10, AVIL, TCAF2, INVS, SLAMF8,
CDH26, PRPF38A, PAPOLG, MCUB, MLKL, ENGASE, CNTRL, CRBN, IL15, LGALS8, ARHGEF6, CEP85L, EDA2R, PPHLN1, INTS8, DYRK2, KRI1, SP140L, IL18BP, FAM111A, HAPLN3, APOL1, CLEC2D, NSD3, DENND4B,
TRIM56, KCNT2, N4BP2L1, CYBC1, LIMK2, ACIN1, MOB3C, NCOA7, SAMD9L, WASHC4, TNFRSF10A, AKNA, CRLF3, CEP162, RHOJ, SUPT7L, DDX23, POLD3, INPP4A, MICB, S100PBP, SEMA4F, MAP3K7, ANKRD10, COL4A4,
ZNF525, TRMT10B, APOL6, COLGALT1, CD80, CNOT2, CNOT6L, SP140, STK3, ANKRD44, PCED1A, TRIM5, RUFY3, IFIT2, PRRC2C, HMBOX1, APOL3, IFI35, FKBP15, MCTP1, ZFP14, MBD4, RFX5, SPATA6L, IRF7,
MX1, ZC3HAV1, AGAP2, HELZ2, FCHSD1, CD74, ATAD2B, LCP1, DOK3, CARD16, ERICH1, APOBEC3G, FAM149B1, GAB3, CDC42SE1, UNC13D, SLFN12L, UBE2L6, CASP1, SHISA5, IFNAR2, CFLAR, C9orf40, SUPT20H, IFI44L,
TTLL3, C17orf67, ZNF234, RIGI, ZNF484, FAS, IFITM1, ELK4, PLSCR1, ATM, SP1, ZBTB37, IL3RA, CCR7, ZNF124, GIT2, CLEC2B, CERS5, ZFP90, CD37, APOL2, SIPA1, ELF2, GIMAP5, KRABD4,
DOCK2, TNFSF10, GCA, DISC1, SPRY1, IRF1, GGA2, RALGAPA2, ETV7, IFIT1, CASP5, DDHD1, TLR6, CREB1, RALGDS, PKP4, PCDHGA6, FNTA, STAT1, TAP1, L3MBTL3, ARL10, SHFL, PHF21A, TRIM21,
RBM12B, LCP2, TTBK2, NFYA, TRIM27, SERPINB9, TNFSF13B, NUDCD1, EVL, INTS6L, PTBP3, IL10RB, RPP30, ATF7IP, ZNF227, PSMB8, CASP10, MOSMO, SLC25A37, MAX, CSF2RB, ZNF471, ARHGAP15, RUBCNL, C18orf54,
CNTNAP1, ADGRE2, KYNU, NABP1, DDX60L, MAML1, XAF1, MX2, GNA14, CROCC2, UTP6, GPR65, LIMD2, ST8SIA4, FYB1, NDUFAF7, DCP2, INPP5D, FCGR2B, LPCAT1, ZFP62, FLOT2, PARP12, BTN2A2, STEAP4,
TLR1, CARD8, RBM4, SMTNL1, PGGHG, TTC14, LY96, PYHIN1, GBP4, CEP170, TRAFD1, CD274, PLAAT4, INTS4, DOCK10, ZNF548, NBPF15, PARP9

Transcription factor: SP110 (SP110 nuclear body protein)
